# mesenchyme development

Organism: Mus musculus
Source: Gene Ontology annotations
Aspect: biological process
Evidence codes: IEA electronic annotation; IGI genetic interaction; IMP mutant phenotype; ISO sequence orthology; ISS sequence or structural similarity; TAS traceable author statement

The process whose specific outcome is the progression of a mesenchymal tissue over time, from its formation to the mature structure. A mesenchymal tissue is made up of loosely packed stellate cells.

Genes annotated directly (15):
- Bmp2 (bone morphogenetic protein 2): involved in, ISS; IEA; ISO
- Bmp7 (bone morphogenetic protein 7): involved in, IMP PMID:9693150; IEA
- Bnc2 (basonuclin zinc finger protein 2): acts upstream of or within, IMP (results in development of head mesenchyme) PMID:19706529
- Ctnnb1 (catenin beta 1): involved in, TAS PMID:20299672
- Ext1 (exostosin glycosyltransferase 1): acts upstream of or within, IMP (part of lung development) PMID:28859094
- Hand1 (heart and neural crest derivatives expressed 1): acts upstream of or within, IGI with Hand2 (results in development of mandible) PMID:17764670
- Hand2 (heart and neural crest derivatives expressed 2): acts upstream of or within, IGI with Hand1 (results in development of mandible) PMID:17764670
- Itga4 (integrin alpha 4): involved in, TAS PMID:20299672
- Prickle1 (prickle planar cell polarity protein 1): involved in, IMP PMID:29450535
- Rxra (retinoid X receptor alpha): involved in, TAS PMID:20299672
- Smad2 (SMAD family member 2): involved in, IEA
- Sox4 (SRY (sex determining region Y)-box 4): involved in, IMP PMID:20596238
- Tead2 (TEA domain family member 2): involved in, IGI with Sox11 PMID:20596238
- Wwtr1 (WW domain containing transcription regulator 1): involved in, IEA
- Yap1 (yes-associated protein 1): involved in, IEA

Further genes annotated to more specific terms (225):
Acta1, Acta2, Actc1, Actg2, Acvr1, Acvrl1, Adam15, Adamts5, Akna, Aldh1a2, Alx1, Amer1, Ankrd11, Aplnr, Arb2a, Bcl2, Bmp4, Bmp5, Bmpr1a, Bmpr2, Cdc42, Cdh2, Cfl1, Chrd, Cited2,
Coro1c, Cplane2, Cul5, Cul7, Cyp26a1, Cyp26c1, Dand5, Dchs1, Ddx17, Ddx5, Dicer1, Dlg5, Dll3, Dppa2, Dppa4, Edn1, Edn3, Ednra, Ednrb, Efna1, Efnb1, Eng, Eomes, Epb41l5, Erbb3,
Erbb4, Exoc4, Fbxl17, Fbxo11, Fgf10, Fgf15, Fgf8, Fgf9, Fgfr1, Fgfr2, Flna, Fn1, Folr1, Foxc1, Foxc2, Foxd1, Foxf1, Frzb, Gata4, Gata5, Gbx2, Gdnf, Gfap, Gja1, Gsc,
Gsk3b, Has2, Hes1, Hey1, Hey2, Heyl, Hif1a, Hmga2, Hnf1a, Hnrnpab, Hoxa5, Htr2b, Htt, Isl1, Jag1, Kat8, Kbtbd8, Kdm1a, Kitl, Klhl12, Lama5, Lef1, Loxl2, Loxl3, Lrp6,
Mapk1, Mapk3, Mdm2, Mdm4, Mef2c, Meox1, Mesp1, Mir452, Msx1, Msx2, Ncam1, Nckap1, Nedd4, Nfatc1, Nkx2-5, Nodal, Nog, Nolc1, Nos3, Notch1, Notch4, Nrp1, Nrp2, Nrtn, Nup133,
Olfm1, Osr1, Otud5, Ovol2, Pax1, Pax2, Pax3, Pax6, Pdcd4, Pdcd6, Pef1, Phactr4, Phox2b, Pitx2, Pkd2, Plaur, Poglut1, Polr1b, Ppp3r1, Ptk7, Radil, Ranbp3l, Rbm24, Rbpj, Rbx1,
Rdh10, Ret, Rflnb, Rnf7, Robo1, Robo2, Rock1, Rock2, Rtn4, Sack1d, Scx, Sema3a, Sema3c, Sema3d, Sema3f, Sfrp1, Sfrp2, Shh, Six1, Six2, Six4, Slc39a10, Slc39a6, Smad3, Smad4,
Smo, Snai1, Snai2, Sox10, Sox8, Sox9, Sp6, Spry1, Spsb3, Stat1, Taf10, Tapt1, Tasor, Tbx1, Tbx2, Tbx20, Tbx3, Tbx5, Tcf15, Tcf21, Tcof1, Tead1, Tfap2a, Tgfb1, Tgfb2,
Tgfbr1, Tgfbr2, Tgfbr3, Tgfbr3l, Thbs1, Timp3, Tmem100, Trim28, Trip10, Twist1, Vangl2, Wnt10a, Wnt11, Wnt16, Wnt2, Wnt3a, Wnt4, Wnt5a, Wnt7b, Wt1, Zeb2, Zfp36l1, Zfp64, Zic2, Zic3

Identifier: GO:0060485
Synonyms: mesenchymal development
Parent terms: is a tissue development; is a animal gross anatomical part developmental process; part of animal organ development
Child terms with annotated genes: endocardial cushion development (50); proepicardium development (2); septum transversum development (2); paraxial mesoderm development (24); lateral mesoderm development (13); mesenchymal cell differentiation (171); lung-associated mesenchyme development (11); sclerotome development (4); kidney mesenchyme development (15); mesenchyme morphogenesis (57); metanephric cortex development (1)
